Organism: Macaca mulatta
Source: Gene Ontology annotations
Aspect: molecular function
Evidence codes: IEA electronic annotation

Genes annotated directly (1):
- IPMK (inositol polyphosphate multikinase): enables, IEA

GO term: inositol-1,4,5,6-tetrakisphosphate 3-kinase activity
Catalysis of the reaction: 1D-myo-inositol 1,4,5,6-tetrakisphosphate + ATP = 1D-myo-inositol 1,3,4,5,6-pentakisphosphate + ADP + H+.
Identifier: GO:0000824
Synonyms: inositol 1,4,5,6-tetrakisphosphate 3-kinase activity
Parent terms: is a inositol tetrakisphosphate kinase activity
